pancreas_Kalinina03_66genes
Homo sapiens, GeneSigDB

Additional File 1: Selection of genes differentially expressed in PaCa 5061 cells vs. normal pancreas

Tissue: Pancreas
Study organism: Human
Platform: affy_U133Plus2
Source paper: PMID 20553613, AF-11

Genes (64):
IGF2BP3, ITGA2, TAB2, MUC16, AKT3, CTNNAL1, CEACAM6, MAP3K9, IGFBP6, CEACAM5, EZR, PCDH1, ITGB6, MAP3K8, CEACAM1, IGFBP5, ITGA6, ITGB8, CTNND1, IGF1R, IGFBP3, ITGAV, MAP3K13, EREG, IL1B,
MAP4K3, CTNNA1, AC005035.1, IL15, FCF1, TAB3, MAP4K5, IGF2BP2, IL1A, TGFA, AKTIP, MAP7D1, TBK1, CD9, ITGB4, MIB1, ITGB1, CDH2, AREG, MAPK6, RIOK3, EGFR, PCDHB14, MAP3K2, AC069213.1,
ITGA3, VEGFC, MMP10, MBIP, CXCL8, CDH3, MUC4, PCDH7, MMP28, MEMO1, MAP3K7, RP11-397O8.4, IL18, MAPK1
